Gene class: Colon - Colon enteroendocrine cells (cell type enriched in tissue)
Species: Homo sapiens
Database: Human Protein Atlas

Genes (383):
ABCD2, ABCG4, ACHE, ACOT7, ACTL6B, ADCYAP1, ADGRA1, ADGRG2, ALDOC, AMER3, AP3B2, APC2, APLP1, AQP12B, ARPP21, ASPHD1, ASPNAT, ASTN1, ATCAY, ATP1A3, ATP2B3, ATP8A2, AVPR1B, B3GNT4, BEX1,
BEX2, BRINP1, BRINP2, BSCL2, BSN, C2orf80, C4orf50, CA10, CACNA1B, CACNA1E, CACNA2D2, CACNG5, CACNG7, CADPS, CALB1, CALB2, CALCA, CALCB, CALY, CAMK2B, CAMK2N2, CARTPT, CBLN2, CCDC184, CCNA1,
CDH10, CDK5R1, CDK5R2, CELF3, CELF4, CELF5, CEND1, CENPVL3, CHAT, CHD5, CHGB, CHRM1, CHRM4, CHRNA3, CHRNA5, CHRNA7, CHRNB2, CHRNB4, CLVS1, CNGB1, CNIH2, CNTN5, CNTNAP2, CNTNAP5, CPLX2,
CPNE4, CPNE9, CRABP1, CREG2, CSMD3, CTNNA2, CTXN2, CXXC4, DACH2, DLGAP1, DLGAP3, DNAJC6, DNER, DPYSL5, DRAXIN, DRD2, DSCAM, DUSP26, ECE2, EEF1A2, EFNB3, ELAVL3, ELAVL4, ELFN2, ELOVL4,
ENTPD3, ERICH3, FABP6, FAIM2, FAM133A, FBLL1, FBXL16, FBXO2, FGF13, FNDC9, FRMPD1, FSD1, FSTL5, GABRA3, GABRA4, GABRB3, GABRG2, GABRQ, GAL, GALR1, GAP43, GARNL3, GDAP1, GDAP1L1, GLRA3,
GLT1D1, GNG3, GNG4, GPR158, GPR19, GPR22, GPR37, GPRIN1, GRIA2, GRID2, GRIN1, GRK3, GRP, GSG1L, HCN1, HCN2, HMX2, HMX3, HPCAL4, HS3ST4, HS3ST5, HS6ST3, HTR1D, HTR1E, HTR3A,
HTR3B, HTR5A, HTR6, IGLON5, INA, JPH3, JPH4, KCNA4, KCNA6, KCNAB1, KCNB2, KCNC1, KCNC2, KCNH5, KCNJ5, KCNJ9, KCNK10, KCNK17, KCNQ2, KCNQ3, KCNQ5, KIAA0319, KIF1A, KIF21A, KIF3C,
KIF5A, KLHL1, KNDC1, KSR2, LGI3, LHFPL3, LHFPL4, LIX1, LMTK3, LRFN2, LRFN5, LRRC55, LRRTM2, LRTM2, LUZP2, MAP2, MAP7D2, MAPK8IP1, MAPK8IP2, MARCHF4, MAST1, MLLT11, MYT1, MYT1L, NALCN,
NALF1, NAP1L3, NAP1L5, NCAN, NCDN, NDRG4, NECAB2, NEFH, NEFL, NEFM, NELL1, NELL2, NGB, NKAIN1, NMNAT2, NOS1, NPM2, NPY2R, NRSN1, NSG1, NSG2, NXPH2, NYAP1, ODAM, OGDHL,
OLFM3, OPRD1, OPRK1, OPRM1, OR2L13, OTOF, P2RX3, PABPC1L2A, PABPC1L2B, PACSIN1, PAH, PAK5, PAPPA2, PCDH8, PCDHAC1, PCDHAC2, PCLO, PCSK1, PCSK1N, PENK, PGBD5, PGRMC1, PHACTR3, PHOX2A, PHOX2B,
PIRT, PLPP4, PLPPR3, PLPPR5, PNMA2, PNMA8C, PPM1E, PPM1H, PPP2R2C, PRMT8, PROK1, PROKR1, PRPH, PRR36, PTPRN, PTPRN2, PTPRR, RAB39B, RAB3B, RALYL, RET, RGS4, RIMBP2, RIMS2, RIT2,
RNF175, RNF228, RPH3A, RTBDN, RTN1, SCAMP5, SCD5, SCG2, SCG3, SCG5, SCGN, SCN11A, SCN1A, SCN2A, SCN3A, SCN5A, SEPTIN3, SERINC1, SERTM1, SEZ6, SEZ6L, SEZ6L2, SH3GL2, SLC10A4, SLC12A5,
SLC18A3, SLC24A2, SLC27A6, SLC35D3, SLC4A10, SLC6A15, SLC6A17, SLC7A14, SLC9A6, SLC9A7, SMIM10L2B, SMIM18, SMIM28, SMIM45, SNAP25, SNAP91, SNCB, SPHKAP, SPOCK2, SPOCK3, SPTBN2, SRRM4, SSTR4, ST18, ST8SIA3,
STMN2, STMN4, SULT4A1, SV2A, SV2C, SVOP, SYN1, SYN2, SYNGR3, SYP, SYT1, SYT3, SYT4, SYT5, SYT6, SYT9, TAFA2, TAGLN3, TCEAL6, TLCD3B, TLX2, TM4SF4, TMC3, TMEM108, TMEM114,
TMEM130, TMEM150C, TMEM151A, TMEM151B, TMEM179, TMEM196, TMEM229A, TMEM271, TMEM59L, TMEM63C, TNR, TPBGL, TRIM67, TTBK1, TTC9B, TUBB3, TUBB4A, UCHL1, UGT3A2, UNC13A, UNC5D, UNC79, UNC80, VAT1L, VGF,
VIP, VSTM2A, VSTM2L, XKR7, ZCCHC12, ZDHHC22, ZNF804A, ZPLD1
